AURKB (aurora kinase B)
Homo sapiens, KEA3, PhosphoNetworks.rawKSI library

Content: substrates found on protein microarrays (PhosphoNetworks)

Substrates (102):
- CSAG2 (CSAG family member 2)
- KHDRBS2 (KH RNA binding domain containing, signal transduction associated 2)
- CSRP3 (cysteine and glycine rich protein 3)
- CRY1 (cryptochrome circadian regulator 1)
- FAM110D (family with sequence similarity 110 member D)
- FOXP4 (forkhead box P4)
- FGR (FGR proto-oncogene, Src family tyrosine kinase)
- SPAG7 (sperm associated antigen 7)
- WDR45B (WD repeat domain 45B)
- GRK5 (G protein-coupled receptor kinase 5)
- DRAM1 (DNA damage regulated autophagy modulator 1)
- EXOSC7 (exosome component 7)
- PTBP1 (polypyrimidine tract binding protein 1)
- HNRNPK (heterogeneous nuclear ribonucleoprotein K)
- HCLS1 (hematopoietic cell-specific Lyn substrate 1)
- FIP1L1 (factor interacting with PAPOLA and CPSF1)
- PHB2 (prohibitin 2)
- KCNIP1 (potassium voltage-gated channel interacting protein 1)
- NFATC4 (nuclear factor of activated T cells 4)
- PRDM1 (PR/SET domain 1)
- HSFX1 (heat shock transcription factor family, X-linked 1)
- ASPSCR1 (ASPSCR1 tether for SLC2A4, UBX domain containing)
- PPP1R13L (protein phosphatase 1 regulatory subunit 13 like)
- ZYX (zyxin)
- ARHGAP20 (Rho GTPase activating protein 20)
- GNA12 (G protein subunit alpha 12)
- BFAR (bifunctional apoptosis regulator)
- ZNF428 (zinc finger protein 428)
- ZIC4 (Zic family zinc finger 4)
- GIT2 (GIT ArfGAP 2)
- RBM17 (RNA binding motif protein 17)
- PSMC3 (proteasome 26S subunit, ATPase 3)
- KHNYN (KH and NYN domain containing)
- POP7 (POP7 ribonuclease P/MRP subunit)
- ZCCHC8 (zinc finger CCHC-type containing 8)
- MAGEA12 (MAGE family member A12)
- NUP133 (nucleoporin 133)
- MYL12B (myosin light chain 12B)
- XRCC1 (X-ray repair cross complementing 1)
- ABI2 (abl interactor 2)
- SSX3 (SSX family member 3)
- MAGEA9 (MAGE family member A9)
- FEV (FEV transcription factor, ETS family member)
- MLX (MAX dimerization protein MLX)
- TRIM26 (tripartite motif containing 26)
- GPBP1L1 (GC-rich promoter binding protein 1 like 1)
- RPA1 (replication protein A1)
- PRIM2 (DNA primase subunit 2)
- PRKACA (protein kinase cAMP-activated catalytic subunit alpha)
- CTTN (cortactin)
- SFMBT1 (Scm like with four mbt domains 1)
- NOL7 (nucleolar protein 7)
- ORC1 (origin recognition complex subunit 1)
- SOX30 (SRY-box transcription factor 30)
- CNOT6 (CCR4-NOT transcription complex subunit 6)
- ERCC6L (ERCC excision repair 6 like DNA helicase)
- EIF4B (eukaryotic translation initiation factor 4B)
- HLCS (holocarboxylase synthetase)
- MTA1 (metastasis associated 1)
- SSBP3 (single stranded DNA binding protein 3)
- RXRG (retinoid X receptor gamma)
- MDM4 (MDM4 regulator of p53)
- MIS18BP1 (MIS18 binding protein 1)
- RIPK3 (receptor interacting serine/threonine kinase 3)
- PBX2 (PBX homeobox 2)
- DAZAP1 (DAZ associated protein 1)
- CSDE1 (cold shock domain containing E1)
- EIF4H (eukaryotic translation initiation factor 4H)
- KLHL25 (kelch like family member 25)
- PAGE4 (PAGE family member 4)
- SSX2 (SSX family member 2)
- HOXC6 (homeobox C6)
- ETS1 (ETS proto-oncogene 1, transcription factor)
- OTUD7B (OTU deubiquitinase 7B)
- TRIM9 (tripartite motif containing 9)
- CBL (Cbl proto-oncogene)
- RGS14 (regulator of G protein signaling 14)
- CLK1 (CDC like kinase 1)
- POLR1C (RNA polymerase I and III subunit C)
- ASAP3 (ArfGAP with SH3 domain, ankyrin repeat and PH domain 3)
- NCBP2 (nuclear cap binding protein subunit 2)
- SMUG1 (single-strand-selective monofunctional uracil-DNA glycosylase 1)
- ZHX1 (zinc fingers and homeoboxes 1)
- PDS5A (PDS5 cohesin associated factor A)
- CXXC1 (CXXC finger protein 1)
- MAPK7 (mitogen-activated protein kinase 7)
- ZBED1 (zinc finger BED-type containing 1)
- MYRF (myelin regulatory factor)
- PER1 (period circadian regulator 1)
- CAMKK1 (calcium/calmodulin dependent protein kinase kinase 1)
- MAGEB6 (MAGE family member B6)
- ORC4 (origin recognition complex subunit 4)
- UBE2E2 (ubiquitin conjugating enzyme E2 E2)
- SOX10 (SRY-box transcription factor 10)
- PRKAR1A (protein kinase cAMP-dependent type I regulatory subunit alpha)
- CHEK2 (checkpoint kinase 2)
- PKNOX1 (PBX/knotted 1 homeobox 1)
- ZNF606 (zinc finger protein 606)
- MDFI (MyoD family inhibitor)
- DAPK2 (death associated protein kinase 2)
- MBNL3 (muscleblind like splicing regulator 3)
- ZSCAN20 (zinc finger and SCAN domain containing 20)
